sulfur oxidation
Bos taurus, Gene Ontology annotations

The chemical reactions and pathways resulting the addition of oxygen to elemental sulfur.

Identifier: GO:0019417
Synonyms: sulphur oxidation
Parent terms: is a sulfur compound metabolic process
Aspect: biological process
Evidence codes: IEA electronic annotation; ISS sequence or structural similarity

Genes annotated directly (3):
- MICAL2 (microtubule associated monooxygenase, calponin and LIM domain containing 2): involved in, ISS
- FMO2 (flavin containing dimethylaniline monoxygenase 2): involved in, IEA
- MICAL1 (microtubule associated monooxygenase, calponin and LIM domain containing 1): involved in, ISS
